pharmacokinetics
Homo sapiens, Harmonizome dataset GeneRIF Biological Term Annotations

Set type: biological term
Association: gene-biological term associations from literature-supported statements describing functions of genes
Measurement: association by literature curation

Genes (69):
- CES1 (carboxylesterase 1)
- SLCO1B1 (solute carrier organic anion transporter family member 1B1)
- GHRL (ghrelin and obestatin prepropeptide)
- HNF4A (hepatocyte nuclear factor 4 alpha)
- ACKR1 (atypical chemokine receptor 1 (Duffy blood group))
- CYP2C19 (cytochrome P450 family 2 subfamily C member 19)
- SLCO2B1 (solute carrier organic anion transporter family member 2B1)
- UGT2B17 (UDP glucuronosyltransferase family 2 member B17)
- TLR4 (toll like receptor 4)
- UGT1A6 (UDP glucuronosyltransferase family 1 member A6)
- GSTM1 (glutathione S-transferase mu 1)
- IL10 (interleukin 10)
- SLC47A2 (solute carrier family 47 member 2)
- IL18 (interleukin 18)
- CYP1A2 (cytochrome P450 family 1 subfamily A member 2)
- SLCO1A2 (solute carrier organic anion transporter family member 1A2)
- POU2F1 (POU class 2 homeobox 1)
- ERBB2 (erb-b2 receptor tyrosine kinase 2)
- SLC7A5 (solute carrier family 7 member 5)
- SLC22A1 (solute carrier family 22 member 1)
- CYP3A4 (cytochrome P450 family 3 subfamily A member 4)
- GSTA1 (glutathione S-transferase alpha 1)
- CYP2C8 (cytochrome P450 family 2 subfamily C member 8)
- DRD3 (dopamine receptor D3)
- CBR1 (carbonyl reductase 1)
- UGT1A8 (UDP glucuronosyltransferase family 1 member A8)
- ORM1 (orosomucoid 1)
- UGT1A1 (UDP glucuronosyltransferase family 1 member A1)
- UGT1A (UDP glucuronosyltransferase family 1 member A complex locus)
- ABCB1 (ATP binding cassette subfamily B member 1)
- UGT1A9 (UDP glucuronosyltransferase family 1 member A9)
- MAP2K2 (mitogen-activated protein kinase kinase 2)
- IFNL3 (interferon lambda 3)
- SLC7A8 (solute carrier family 7 member 8)
- SLC15A2 (solute carrier family 15 member 2)
- VKORC1 (vitamin K epoxide reductase complex subunit 1)
- ABCG2 (ATP binding cassette subfamily G member 2 (JR blood group))
- CYP2D6 (cytochrome P450 family 2 subfamily D member 6 (gene/pseudogene))
- CCL2 (C-C motif chemokine ligand 2)
- CYP27B1 (cytochrome P450 family 27 subfamily B member 1)
- CYP2C9 (cytochrome P450 family 2 subfamily C member 9)
- SLC22A16 (solute carrier family 22 member 16)
- NR1I2 (nuclear receptor subfamily 1 group I member 2)
- GH1 (growth hormone 1)
- SLCO1B3 (solute carrier organic anion transporter family member 1B3)
- GSTP1 (glutathione S-transferase pi 1)
- CYP3A5 (cytochrome P450 family 3 subfamily A member 5)
- CYP2B6 (cytochrome P450 family 2 subfamily B member 6)
- TNF (tumor necrosis factor)
- F10 (coagulation factor X)
- BRAF (B-Raf proto-oncogene, serine/threonine kinase)
- SLC47A1 (solute carrier family 47 member 1)
- CYP4F2 (cytochrome P450 family 4 subfamily F member 2)
- BCHE (butyrylcholinesterase)
- XDH (xanthine dehydrogenase)
- MAP2K1 (mitogen-activated protein kinase kinase 1)
- F7 (coagulation factor VII)
- ABCC2 (ATP binding cassette subfamily C member 2)
- NR1I3 (nuclear receptor subfamily 1 group I member 3)
- TACR1 (tachykinin receptor 1)
- NAT2 (N-acetyltransferase 2)
- CYP2A6 (cytochrome P450 family 2 subfamily A member 6)
- SLC28A2 (solute carrier family 28 member 2)
- CBR3 (carbonyl reductase 3)
- ADH1B (alcohol dehydrogenase 1B (class I), beta polypeptide)
- CES2 (carboxylesterase 2)
- GSTZ1 (glutathione S-transferase zeta 1)
- IMPDH2 (inosine monophosphate dehydrogenase 2)
- UGT2B7 (UDP glucuronosyltransferase family 2 member B7)
